Organism: Candidozyma auris
Source: Gene Ontology annotations
Aspect: molecular function
Evidence codes: IEA electronic annotation

Genes annotated directly (2):
- B9J08_000762: contributes to, IEA
- B9J08_004806: contributes to, IEA

GO term: chromatin insulator sequence binding
Binding to a chromatin insulator sequence, a DNA sequence that prevents enhancer-mediated activation or repression of transcription.
Identifier: GO:0043035
Parent terms: is a chromatin DNA binding
